# positive regulation of protein K63-linked deubiquitination

Organism: Bos taurus
Source: Gene Ontology annotations
Aspect: biological process
Evidence codes: IEA electronic annotation

Any process that activates or increases the frequency, rate or extent of protein K63-linked deubiquitination.

Genes annotated directly (2):
- NOP53 (NOP53 ribosome biogenesis factor): involved in, IEA
- VCP (valosin containing protein): involved in, IEA

Identifier: GO:1903006
Synonyms: up regulation of protein K63-linked deubiquitination; up-regulation of protein K63-linked deubiquitination; upregulation of protein K63-linked deubiquitination
Parent terms: is a positive regulation of protein deubiquitination; is a regulation of protein K63-linked deubiquitination
Regulates: positively regulates protein K63-linked deubiquitination
